Organism: Mus musculus
Source: Enrichr library MGI Mammalian Phenotype 2017
Set type: genes associated with a phenotype

Genes (30):
- Arid1a (AT-rich interaction domain 1A)
- Arid4a (AT-rich interaction domain 4A)
- Asxl1 (ASXL transcriptional regulator 1)
- C8ORF4
- Cbl (Cbl proto-oncogene)
- Cdk6 (cyclin dependent kinase 6)
- Cebpa (CCAAT/enhancer binding protein alpha)
- Elf4 (E74 like ETS transcription factor 4)
- Gfi1 (growth factor independent 1 transcription repressor)
- Hoxa9 (homeobox A9)
- Ifng (interferon gamma)
- Itga2b (integrin alpha 2b)
- Kmt2e (lysine (K)-specific methyltransferase 2E)
- Kras (Kras proto-oncogene, GTPase)
- Man2a1 (mannosidase 2, alpha 1)
- Matk (megakaryocyte-associated tyrosine kinase)
- Myb (Myb proto-oncogene, transcription factor)
- Npm1 (nucleophosmin 1)
- Per2 (period circadian clock 2)
- Pfkm (phosphofructokinase, muscle)
- Rbm15 (RNA binding motif protein 15)
- Runx1 (runt related transcription factor 1)
- Scmh1 (Scm polycomb group homolog 1)
- Spp1 (secreted phosphoprotein 1)
- Sipa1 (signal-induced proliferation associated gene 1)
- Spi1 (Spi-1 proto-oncogene)
- Tal1 (T cell acute lymphocytic leukemia 1)
- Tet2 (tet methylcytosine dioxygenase 2)
- THUMPD3-AS1
- Trp53 (transformation related protein 53)

Gene set: MP:0004809 increased hematopoietic stem cell number
